CEBPG (CCAAT enhancer binding protein gamma)
Homo sapiens, ChEA3, ReMap ChIP-seq library

Content: genes near the strongest ChIP-seq peaks of the factor, merged over experiments

Putative targets (1445):
MIR21, RNU6-450P, BHLHE40, CEBPG, BHLHE40-AS1, PLD1, NFIL3, MALAT1, RNVU1-32, CD55, RNU4-25P, MIR3128, RN7SL200P, SESN2, RNF114, LINC02539, IRF2BP2, DCUN1D3, ERI2, LYRM1, PARD6B, ABT1, FTH1, ATP5IF1, TRIB1,
ILRUN, RN7SL174P, CXCL8, LINC00184, EHF, USP3, CPE, AHSG, KLHL6-AS1, CBX4, DNAJC8, MIDEAS, SEC62-AS1, CASS4, LINC01754, RAB6A, CSTF1, AURKA, RBMX, SNORD61, FOS, RNU6-148P, TRIB3, THRB-AS1, MIR4505,
LINC01220, UBN2, PHF3, THRB, NTNG1, STMP1, HJV, ZMYND8, S100A11, SPATA2, RNU6-1154P, FETUB, EPAS1, LAMB1, TXNIP, APLF, QNG1, FBXO48, KLHL6, LINC01094, WASL, TNFRSF10B, SOS1, RTN4, DEFB133,
VIM, SLC17A2, VIM-AS1, RN7SL466P, H4C12, EBLN1, BEST1, H4C8, FCRLB, RIPOR3, KANSL1-AS1, XRN1, H2BC15, FAM227B, DTWD1, H2AC15, HNRNPF, TRIM33, C6orf141, TFIP11, NRAS, CAPZA2, DEFB114, DLGAP1-AS2, RNU6-11P,
TES, CCDC174, ANO10, ZNF155, MAP3K5, STRIP1, ZNF281, DNAH17, RNU7-107P, LINC01354, SNORD3J, TGIF1, SEC62, RNY1P13, LINC01740, H4C11, MDM4, MCL1, ABHD5, PFDN1, RN7SL350P, KIF27, ZNF230, LCLAT1, DENND4A,
RTN3, SON, DKC1, LINC00656, SUPV3L1, ADAMTSL4-AS1, RN7SL329P, MIR223, SACK1F, GART, MIR633, RN7SL432P, EEF1E1-BLOC1S5, AMN1, EEF1E1, DDX42, RNU1-88P, MIR4668, CTDSP2, CHCT1, RN7SL471P, RNU6-534P, SACK1A, RNU6-929P, SETD7,
GADD45A, UBC, ZNF221, PAFAH2, LINC02265, MIR4472-2, MAP4, DEFB113, MIR650, IGLV2-8, RAPGEF6, AREG, EID1, SNORA36A, MIR664B, AMPD1, MIR3163, MIR613, ZNF217, CCDC47, DLX1, CREG1, RNU7-14P, IGLV3-9, ARHGAP17,
PCED1B-AS1, KIF2A, PIK3C2B, MIR4713, CHRNA9, LINC01556, RNA5SP241, RBCK1, USP36, LUADT1, GAB3, EDEM1, PTX3, MIR5188, SNORA56, KLF3-AS1, MIR6501, H2BC14, MLLT11, SUB1, FAM174B, H2AC14, DLGAP1-AS1, H2AC16, MIR5092,
U2AF1L4, LIN37, AMIGO2, KLF3, RN7SL600P, ETF1, PSENEN, MIR3925, NFKBIA, FAM194C, PCED1B, THRB-IT1, ERN1, SNORA14A, ATF3, LINC01932, FER1L6, ADGRG1, H2BC10, RSL24D1, MRPL18, TCP1, HERPUD1, RN7SL664P, STOM,
CYFIP2, IGFLR1, FAM133B, H1-5, PANDAR, ST6GALNAC1, LUZP6, ATL3, SNHG25, SNORD104, SNORA50C, H3C8, MRPL48, TMEM156, EXTL1, H3C10, LINC00324, SNORA29, MIR378D2, LSM14A, MIR7848, IGLV3-10, RPRD2, ITPR1, ITPR1-DT,
CAP2, GDPD1, RN7SL473P, TBCCD1, VSIG4, NALF1, LINC01714, WSB2, CDKN1A, FCRLA, RNA5SP478, FAM20B, RBM20, SLC39A10, RHBDD2, ANXA1, MON1A, LINC01827, KLHL38, H2AC13, SCAANT1, LY86, THUMPD1, SLC43A1, H2BC13,
CAVIN2, RN7SL218P, RPS6KC1, H3C12, H2AC17, C1orf56, H2BC17, SNORA20, KLF4, PNLDC1, RNU6-1250P, TFRC, LINC01503, LINC01977, CD69, HCG15, RNU6-951P, LSMEM1, PMAIP1, HCG20, CLINT1, BCL2L10, FUCA2, AGT, LINC01412,
RN7SL353P, AURKB, PTP4A2, DPM1, MOCS3, MITF, HKDC1, EFHB, RAB5A, ERI1, DUSP12, TMEM100, PHF21A, ZC3HAV1, RNU1-7P, GRHL2, PRDX5, TRMT112, ABCA8, RBM39, KLHL24, ZSCAN9, MACC1, RHOBTB3, CIMAP1B,
MIR4429, H3C11, KLHDC7B, PALLD, ZNF750, SMG8, MED13L, RNU6-471P, MIR26A2, LINC00885, H2BC26, WIPI1, LMBR1, CDKAL1, H2AC25, ZP2, RNU2-48P, SRRD, HPS4, IER3, IER3-AS1, RNU7-26P, TXLNG, RSBN1, H4C13,
MRPS15, FLOT1, C4BPA, COTL1, H4C9, LSM3, PIK3R3, PALMD, MIR7-1, XPC, SMAD3, AP1S2, CDC42BPA, MIR7973-1, MIR1260B, HSPA9, TRDMT1, IGF2R, AHCYL1, GMCL1, MIR4638, TRIM41, IL6, RNF145, TMEM267,
CDKL4, MIR4666A, ANKHD1, ANKHD1-EIF4EBP3, IGLV4-69, SH3BGRL3, APOL6, MTFR2, LINC00534, PI4K2A, SNORD63B, ADGRD1, RN7SL605P, NACA2, DRAM1, RN7SKP155, SHC4, ETV5, MBNL1, TYMP, SNORD63, MOCS1, ESRRA, CHD2, TRAF3IP2,
HSPB6, BBS12, H2BC12, PCTP, APOLD1, DNAJB11, MIR1284, KCNK15, PROSER3, H2AC12, KCNK15-AS1, SLC22A16, RNU4-14P, CXCL5, OVGP1, JAK1, MIR3143, POLQ, H2AC11, LINC00887, GARIN4, CXCL2, HINT3, CCNG2, IL10RA,
RNU7-3P, MRC2, ACOX3, ANTXR2, LINC00189, EIF2S2, MIR3681HG, LINC02028, TRAFD1, LINC01023, BACH1, TIMM10, KLHL29, H2BC11, CRISPLD2, MAML2, YPEL5, TBPL1, MAGEA10, ADORA3, RNU6-792P, ATXN1, DLG5, DLG5-AS1, EIF5,
SNORA28, ZNF280A, IGFL2-AS1, RNU6-1183P, APH1B, ATP6V1E2, POLG2, PRSS23, RNU6-223P, ANP32B, DDX20, SLC25A28, H3-4, CHAC1, ENSA, GALM, SLC1A7, SESN3, SZRD1, PRSS16, FBXO42, RHOQ, RNU6-756P, RNU6-1013P, DHRS9,
GZF1, RETN, CYTIP, TRIM38, AKIRIN2, RN7SL284P, OSGIN2, MORN4, CCDC9, CHPF2, MIR671, TSLP, RHOT1, SFT2D2, IL1B, IL1R1, RNU7-156P, MIR3193, CCDC88B, EXOSC9, TGM2, LGALS13, IARS1, FBXO31, PIRAT1,
MIR4420, RNU7-10P, NRSN2-AS1, RNU6-1187P, LINC02320, CLECL1, RNA5SP534, GMEB2, MHENCR, CATSPERZ, RN7SL494P, EIF1B-AS1, EIF1B, ABLIM3, ABCA9-AS1, IL18RAP, SMAP2, NCEH1, MIR4444-1, LINC01303, SNORD96A, ID1, RNU6-925P, HNRNPA3, MIR3175,
IFNG-AS1, GARS1, RNU6-1064P, CEBPB-AS1, CEBPB, RNU6-547P, CBLIF, SLC17A3, RNU6-972P, MIR620, ATP1A2, DLG2, TMEM212, LINC00681, MINPP1, LINC00239, MAD2L1BP, DMAC2L, ATP2C2, AIG1, ARID5B, LINC01331, SAT1, L2HGDH, GTPBP2,
P2RX7, WDR36, MDS2, TMEM126B, MCM3, RNU7-23P, RNF157, RNU6-105P, BCL10, SNORA84, MRPL15, MARCHF10, MIR3651, ZMYM4, RMDN2, NBAS, SAMSN1-AS1, BORCS6, SPPL2A, MLPH, UBQLN1, AVIL, RNU6-1243P, MIR4276, SNX27,
RNU4-7P, ALDH1L2, RNU7-183P, CX3CR1, HSPA8, MIR612, SMYD1, RNU6ATAC32P, LINC00886, NR2F2-AS1, AZI2, SNORD95, ZCWPW2, RNU6-1309P, CDC42SE1, FYN, RN7SL394P, ACSM4, ADGRG3, TRIM55, PLIN2, FGFR1OP2, MIR7155, RNU6-990P, BNIPL,
SERP1, SELENOT, INTS13, RNU6-269P, MIR4262, UGP2, GABPB2, LEPR, LEPROT, GPR108, MIR6791, NRSN2, PLEKHG2, LMOD2, ELF2, HMBOX1, TRIP10, RBM27, SCO2, ZHX2, LARS1, CLIP1-AS1, IL16, MGAT1, PRKAR2B,
SCYL1, TMEM33, INTS9, COLGALT2, CASP9, DNAJC16, STXBP2, RAB8B, MIR3064, NR2F2, TNFSF10, RBM45, LINC01132, INTS7, LCP2, CCT5, DTL, ATPSCKMT, H2AC7, GHITM, CLPS, LHFPL5, MRPL33, H2BC7, TMEFF1,
MAP3K8, SLC20A1, ARHGAP21, BCAT1, HRK, MANEA-DT, XPR1, ZKSCAN4, HDAC11, OGT, MANEA, CTSK, C1orf162, MIR5047, EPC1, PFKFB2, HDAC11-AS1, LINC01431, LINC00102, PRRG4, OSCP1, RNF40, BNIP2, MKNK2, SNX12,
LINC02052, CFAP119, MBD6, PSMB4, DRC7, ELF5, H3C4, DDIT3, MIR1469, VAT1, RNU7-18P, TMED10, RNU6-85P, RND2, TMEM14EP, HELZ, RAB32, PNPLA1, C1orf116, IL34, CD44-AS1, NDUFS4, RN7SL448P, CEBPA-DT, ARHGAP26-IT1,
NKAP, PPAT, MIR4651, INTS4, PAICS, LINC02542, BRD4, CENPK, TFEB, ZNF629, GNLY, AKR1B1, PPWD1, CUX1, MIOS, CEBPA, MIR3692, PTHLH, IGF2BP2, MIR616, RNVU1-6, MIR4530, RHPN2, TMEM205, RAB3D,
PPP1CB, LINC01818, FBXO32, BBC3, RNU6-147P, DLX2, RNU2-15P, NFE2, COPZ1, H4C5, AFF1, RNU6-1249P, DLX2-DT, ZNF558, MBD3L1, HMGN4, TRIM7, ROSSALIND, SOD2-OT1, LINC01638, ZKSCAN1, LINC01725, DENND1A, MAPRE2, HNRNPA1,
TRMT44, CD52, CBX5, HDC, RN7SL734P, CCN5, XPOT, MAP1LC3B, PPP6R1, UBXN11, CCDC159, BZW2, RN7SL311P, SLC35D4, LINC00518, MIR5689HG, MIR5689, IGLV4-60, HADHA, OR12D1, LINC01719, DONSON, TRPC4AP, VPS45, MYOM1,
RNA5SP184, BLOC1S5, MIR578, MIR6854, SCARNA21B, CD247, RNY4P34, SRFBP1, TTC19, BLOC1S5-TXNDC5, ERVMER34-1, SNORD14C, MAP3K7, LRRC77P, MXI1, RPL24, TP53INP1, MRPL16, ARHGEF6, ANKMY2, ZSWIM7, MIR1205, RNU6-341P, H4C4, RUFY3,
SPATA9, C8orf88, MB, H2BC8, H2AC8, SNORD14D, TNNC2, LINC01270, SLTM, SNX21, SNX10, CCDC61, RNU4ATAC14P, CMIP, ACAT2, CFAP58-DT, LYSMD2, TMOD2, RN7SL237P, RNA5SP236, MIR548C, CFAP58, DCTN2, C3, FAM47E-STBD1,
LAPTM5, SOAT1, TRBV14, IFI35, KCNK5, ZFP36, FOSL2, H2BC9, UBE2T, EIF1, ZNF598, NPW, RN7SL219P, IGLV3-16, OR2B2, RNU6-1110P, ZNF222, MIR4780, KLHL8, RNU4ATAC18P, LINC02572, TRBV15, PRNP, SNORD14E, DIAPH3,
RN7SL652P, RIOK3, HADHB, ZNF280B, RBM6, RNU6-563P, RNU6-497P, PCP2, LINC00847, ARHGAP9, LPIN2, ASPRV1, CYP2R1, SMARCAD1, TRIM17, FHL2, PRDM10-DT, STXBP5, GORASP2, SRSF3, CMYA5, PRDM10, SRA1, TUT4, HEIH,
CLIP1, CDC50A, LINC00605, PPBP, ATP5PB, LINC01335, MIR548A2, ANKIB1, MNX1-AS2, KRIT1, ATP2B4, SLC40A1, LBR, CFAP74, STXBP5-AS1, MFSD6, CCNL1, SARS1, CCL24, SLC43A3, PABIR1, DCAF4L1, IQCH-AS1, C15orf61, H3C7,
OR5V1, WDR77, ZNF45, CNTRL, SLC7A11, MIR4504, RNU6-784P, ADNP, ADNP-AS1, PLEKHH3, ZNF706, UBE2F, RNU6-299P, RNU6-194P, MTHFD2L, RNVU1-21, CTSC, RNASEL, COX20, BMP7, SLC38A1, SIAH2-AS1, GPATCH1, S100A12, LINC02324,
C1orf52, MNX1, P2RY1, MNX1-AS1, POLR1H, UBE2F-SCLY, SMAD6, CLIP3, LINC02527, LINC02317, SAMD13, CLPSL1, KIF5A, OGDH, RCC2, ATG7, LINC00642, LINC01796, RNU6-857P, HK2, GLRX2, H3C6, MIR6775, LDAH, ATP6V1B2,
RNA5SP202, ZNF487, EYA3, SMOX, CFAP99, RNA5SP341, TFAP2A, PGPEP1L, LINC01634, CRYBA1, DPYS, CEP95, NCF2, PC, DYNC1H1, RN7SL392P, AMFR, CSF3R, TMEM9, SIAH2, KIFC3, INKA2-AS1, ZFYVE28, MIR6831, ANO6,
MIR6758, SALL4, ZNF366, CHASERR, MCEMP1, ST14, CLPSL2, CRYZL1, RN7SKP259, RHOH, ATP2A2, C20orf202, KLHL5, MSMO1, POLR1HASP, SLC35A4, GAB2, CPED1, SMIM36, PGPEP1, SPATS2L, RN7SL359P, LMNB1, LMNB1-DT, MT1B,
SRD5A3, TMEM140, APBB3, SH3RF2, EIF4EBP2, YJU2B, CHCHD5, LINC02913, NKAPL, LINC00861, LAMB4, MAP3K2, NEAT1, RHOG, PPP1R12B, KPNA7, PTPN5, GPX6, ARMC12, H4C7, TIGD2, ITSN1, RNU6-1149P, RNU4-31P, RN7SL285P,
NFIA-AS1, RNU7-169P, FAM13A, GEN1, PKHD1, PSMA3-AS1, ARMH4, SLC17A5, LATS2, LINC01554, TRIT1, KLF5, LINC02185, OR8G1, GGCT, LINC00870, RAC1, NSDHL, RNA5SP84, CRYBG2, ACTL7A, RPA3, ARID4A, RN7SKP72, IGLV8-61,
MIR575, MIR4494, CETN2, ARNT, MTPN, RNU6-520P, ITPRIP, RNU7-74P, PHACTR2, OR10C1, LY86-AS1, PRPF38A, WTAP, SLC7A5, ORC1, MIR29B1, SMTNL1, MIR4257, TRBV16, RNU6-492P, LINC01973, POLR3E, NIPSNAP3B, LINC01564, GK,
CLIC4, CCNA2, GPX5, SMURF2, DDX5, SNORA10B, FBXO28, RNA5SP124, PSMA1, PDE3B, C2orf76, PLAAT5, DBI, LYN, SLPI, SPRY4-AS1, BTG1, LINC01619, NXPH3, SULT2B1, ERRFI1, BRIP1, THAP8, GALNT5, KRCC1,
SPRED2, PGD, BYSL, NINJ1, SRI, TNIK, SLC30A9, TMEM51, MED20, TBC1D15, RACK1, CXCL3, TMEM51-AS1, LINC02042, WDR62, RN7SL552P, ETV1, SIPA1L1, REV1, HRG, SUCLG1, FKBP5, PAQR9, PAQR9-AS1, U2SURP,
MIR8083, TMEM273, ZNF683, MIR4662B, FPR2, NTMT1, HOXB8, CYSTM1, PEX3, KLHDC4, HIPK3, LINC00243, RNA5SP493, MYL12A, ZNF334, SCN9A, MIR4772, LIPC, SFTPB, TMEM107, SNORD118, NUAK2, EIF4EBP3, CPA1, ADAT2,
LDLRAD3, AGTRAP, ZBTB1, PLAC8L1, PLEKHF2, SPRY4, PTTG1IP, LINC02577, PIP5KL1, MT1F, SRGN, UBALD2, SEC61G, TCN1, RNA5SP146, TIFA, ALPK1, ATP5MC2, MIR3190, KBTBD8, MIR5696, RCOR3, DCSTAMP, RN7SL418P, FMC1-LUC7L2,
USP32, PBX2, RN7SL303P, IP6K3, SMC2-DT, LUC7L2, NAV2-AS3, RN7SL76P, TMIGD1, RNU6ATAC18P, MIR4767, MAP3K20, RAB11FIP1, RNF149, CMBL, THRSP, CYP24A1, CTNNA1, MIR378A, TSPAN5, RNA5SP89, IFT56, PUDP, H4C6, MSC-AS1,
ZCCHC8, RLIG1, TGOLN2, PTPN12, HADH, SLF2, RN7SKP256, TUBG2, TBL1X, MIR29A, MTHFD2, LINC01104, COMETT, MSC, SACK1A-AS1, TARBP1, PAQR8, TMEM74B, NCAPG2, SUCNR1, THAP6, ZBED11, ZC3H11D, EPDR1, FBXL5,
GPR141, BCO1, H1-3, CUL2, RNU2-13P, RNU6-1301P, PER1, NRON, RTN4RL2, FMC1, GON4L, CABCOCO1, SYT11, VRK1, RN7SKP223, RNA5SP65, TIPARP, ASS1, MIR34A, SUMF1, GAPLINC, TEAD1, ZBTB25, PET100, FURIN,
CHD1-DT, TRA2B, RNY4P28, KRT10, C1RL, NAPEPLD, RN7SL63P, GABARAPL1, KLF2, RNU4-9P, B4GALT5, RN7SKP49, BCAS4, PHKG2, AGER, SPI1, HOXB9, CHD1, RNA5SP221, TRBV17, DLL4, CPM, RNA5SP91, XAB2, AXL,
CACNG3, SRSF4, RN7SL718P, NR6A1, NCOA4, NFE2L2, C17orf78, WDR5, PDE6A, AGPS, IL12B, DOK5, POR, HSPBP1, LINC00607, LINC00222, TNFAIP3, FAM241A, RGS16, PPP1R12A, PPP1R12A-AS1, RNA5SP85, TIPARP-AS1, ANKS4B, RNU6-653P,
RCHY1, UBXN10, CALCOCO2, LRRC7, IGLV2-18, RNU6-198P, SMC2, PNP, PCF11, RNU6-1169P, RAP1GAP, NDEL1, LINC01671, LINC01567, PACRG-AS3, RNF24, PPP4R2, SLC19A2, RAD9A, GPSM3, SYT17, LINC02860, CRYGN, C1RL-AS1, PLA2G2C,
PLPPR2, NXT1, GLRX, DPM2, GOLGA5, CYP2S1, PPARGC1B, RNF43, RHOBTB2, RN7SL372P, CENPP, HEBP2, FNBP4, NOA1, ACP2, LINC01267, RPS16, RNU6-927P, DCP2, SLC26A3, CCNI, TFAP2A-AS1, PDCD4-AS1, EBLN2, PSMA2,
MRPL32, RNU6-227P, COL9A2, NR1H3, MTF1, RNU5A-1, NOL8, RASSF3, WWC2-AS1, VAMP2, MBNL1-AS1, SNORA59A, KCNK1, SUPT5H, HMGCS2, TRBV12-5, POLR2B, MIR4470, TULP4, KCTD21-AS1, LINC02900, RNU6-313P, HIBCH, RNU6-1306P, HIPK1-AS1,
PRICKLE1, ALG8, TSEN15, RN7SL369P, GPX8, MST1R, RNU6-518P, FZD5, HEY1, STIM1, MIR4687, UMODL1-AS1, PDCD4, RNU6-315P, RNA5SP365, TMEM217, RSRC2, KDM8, TMEM126A, SPG11, RALA, MIR3140, ASPH, RNU7-19P, TBC1D22B,
MPHOSPH6, LINC01607, EIF3I, HOXB6, RMDN3, GCHFR, KNTC1, HOXB3, RDX, CLLU1, AHI1-DT, PPP1R11, HIPK1, CCDC88A, MARCHF9, AHI1, LINC02026, MIR6090, ZNF184, MSANTD3-TMEFF1, MIR6803, RNA5SP216, RNU6-152P, CCDC177, CFAP299,
ADAMTSL4, MADD, CDH23, ESR1, BRSK1, CENPW, TMEM234, COPB2, USP15, MIR6125, LIFR-AS1, EPHA1, EPHA1-AS1, NPR1, BCL6, RNF185-AS1, INPP1, RN7SL814P, MMP25-AS1, MMP25
